Organism: Mus musculus
Source: miEAA, GO Annotations indirect mature

microRNAs (13):
- mmu-miR-122-5p
- mmu-miR-149-5p
- mmu-miR-24-3p
- mmu-miR-26a-5p
- mmu-miR-26b-5p
- mmu-miR-296-5p
- mmu-miR-30e-5p
- mmu-miR-340-5p
- mmu-miR-466d-5p
- mmu-miR-466i-5p
- mmu-miR-466k
- mmu-miR-466l-5p
- mmu-miR-5101

microRNA set: L-histidine transmembrane transporter activity (GO:0005290)
